Transcription factor: TET3 (tet methylcytosine dioxygenase 3)
Species: Homo sapiens
Database: ChEA3 tissue library, upper GI
Content: genes co-expressed with the factor in samples of this tissue

Co-expressed genes (300):
FBXL19, SRCAP, DHCR24, BCR, CNOT1, PRPF8, STEAP3, AP1B1, HELZ2, MPRIP, FURIN, SMG5, RUSF1, CLUH, ZC3H7B, DYNC1H1, CCDC71, CARD11, SLCO4A1, GJB5, EIF4G2, ATP2A2, CS, RAI1, RP13-39P12.2,
SACK1H, GTF2I, P4HB, RCC2, NHSL3, RP11-488L18.4, PRRC2A, PHB1P9, DLST, SCRIB, UGT1A6, GRHL2, EEF2, RP4-669L17.8, GLUD1, ANXA8, RP11-274B21.4, ARHGEF11, ESRP1, BAHD1, HNRNPA1P35, DLG5, TBC1D2, EIF4G1, ZFY,
GSR, NUTM2G, RCC1, GALNT2, RPS6KA4, MAZ, IRF6, ATP1A1, GANAB, TRRAP, IGLV5-52, GJB3, HMGN4, PCNX3, PKDREJ, MYO1E, SACK1G, ESRRA, ACTG1P1, TUBA4A, MTOR, RAPGEF1, AL109923.1, API5, APH1A,
RPTOR, SLC7A1, TRAPPC10, CELSR2, MINK1, ME1, SREBF2, NUP210, NUMA1, ISY1-RAB43, PTPRF, NDST1, TFRC, SPTLC1, FASN, KIF1C, JAG1, GCN1, INO80, MTHFD1P1, TTLL12, NACC1, PLEC, RP11-504G3.4, POM121,
ITGA6, ENTPD7, KCNJ4, ACTG1P3, MAPKBP1, ITGB4, AHCY, MICALL1, ANKRD52, IQGAP1, CLPB, ACTG1P20, LAMA5, GLS, KIRREL1, NECTIN1, AGRN, DIAPH1, ACTN4, CCNYL1, RP11-598P20.3, RPS2P5, MTSS2, YAP1, HYOU1,
RP4-730K3.3, RP11-468E2.1, HUWE1, PRPS1P2, GPR75, BMAL2, LMTK2, ATXN2L, PPAN-P2RY11, MAFA, CTC-471F3.5, ARFGEF2, BIVM-ERCC5, ZNF410, TDRD7, CEMIP, SERPINB5, CANX, UBR5, GTF2IP14, FERMT1, POLR2A, CAPN1, HMGCS1, NUDT4B,
NUDT4P2, IRAK1, KIF13B, XPOT, CTNND1, RHOD, KMT2D, BLTP2, RP11-83J16.3, HMGA1, PRRC2B, HDLBP, JUP, HEATR1, LLNLF-176F2.1, TUBA1C, SLC38A1, DAB2IP, MOB1A, UBQLN1, TBC1D14, CKMT1A, UGT1A3, PLEKHA7, BNC1,
VDR, SCD, NUP188, MYBBP1A, SEC16A, GTF2IP4, ARK2N, SPTBN2, RP11-384K6.6, HNRNPA1P49, SEPTIN9, PITRM1, HNRNPU, RECQL4, E2F4, DNAJC5, CAPRIN1, AEN, PRDX1P1, JAG2, ARHGAP23, TP53TG5, ARAP2, MLEC, RPL23AP42,
KIAA1217, RANGAP1, LIMK2, FKBP4, OPLAH, HCG4P7, ZBTB45P2, BICD2, RNF169, CDC42BPG, AK4, ILRUN, TEX261, PTPN11, SETX, UHMK1, INCENP, MBOAT1, RHOBTB2, MYLK2, RAB11FIP1P1, KRT8P3, CERS2, COL17A1, ANXA8L1,
PARP4, KCNJ5-AS1, KIAA1671, HIVEP2, IARS1, TNFRSF10A, PSKH1, EIF4B, LDB1, SLC16A1, RP11-280O24.3, BCAR3, CD44, LY6K, MMP14, MFN2, AMBRA1, CICP14, COCH, PCNPP1, SH3TC1, LGALS3BP, AKT1, CHD8, KRT18P63,
CD109, GALNT14, DPP7, PRKDC, SMURF1, SENP3, AP1G1, PKP1, LRRN4, NDOR1, ADAR, RIPK4, ATRN, MYH9, ANAPC2, ITPRID2, TAOK2, ALG1L9P, TVP23C-CDRT4, AC005336.4, KLRG2, SLC1A3, SF3B3, PKP3, EPHA2,
ARHGEF34P, ZNF768, KRT5, EIF3B, PROM2, CDC42BPB, RNPEP, CLSTN1, LRATD2, CEL, ZDHHC20, TSSK6, SLC39A14, ACTR2, SH3BP1, U2AF2, RP11-262H14.5, ANKRD18EP, GAPDHP61, IARS2, SAPCD2, LAD1, IPO7, ESPL1, UNC13B
